Compound: butyric acid
Species: Homo sapiens
Database: DSigDB
Evidence: text mining of abstracts

Genes named with it (110):
- ABCA1 (ATP binding cassette subfamily A member 1): PMID 24268161, 24141182, 24141182, 23771791, 23461035, 22497927
- ACKR5 (atypical chemokine receptor 5): PMID 23470566, 23470566, 22915469, 21420242, 22621868, 22254083
- AKR1B1 (aldo-keto reductase family 1 member B): PMID 24624060, 24013291, 24050161, 24020887, 20054534, 23524101
- ALB (albumin): PMID 21787930, 22793049, 20039312, 24506396, 21827515, 22497927
- ATP1A3 (ATPase Na+/K+ transporting subunit alpha 3): PMID 20587946, 19630753, 21362466, 21835027, 20059929
- ATP8A2 (ATPase phospholipid transporting 8A2): PMID 22095002, 21766870, 21676253, 22634156, 21707682, 23962427
- AURKB (aurora kinase B): PMID 20626321, 24268161, 23830691, 24663010, 21360721, 23867991
- BBS9 (Bardet-Biedl syndrome 9): PMID 21787935, 24508430, 22010246, 24418278, 24282142, 25063360
- BCL2 (BCL2 apoptosis regulator): PMID 21473000, 23436561, 22728390, 20232381, 22917577, 21723342
- BCL2L1 (BCL2 like 1): PMID 22932941, 20439934, 23403953, 24086397, 21947091
- BDNF-AS (BDNF antisense RNA): PMID 22457511, 24173624, 23615664, 20655491, 21560052, 22469747
- CASP3 (caspase 3): PMID 24211204, 20149475, 22728390, 24969881, 21235278, 20346929
- CASP7 (caspase 7): PMID 22041988, 22041988, 20930850, 21947091, 21947091
- CASP9 (caspase 9): PMID 20346929, 20568898, 21364657, 23943192, 22710635
- CBX8 (chromobox 8): PMID 20663859, 23713413, 23054699, 23054699, 20680659, 20568894
- CDH2 (cadherin 2): PMID 20403671, 24969881, 22049973, 23834235, 20926374, 23251616
- CDK4 (cyclin dependent kinase 4): PMID 24119813, 20043265, 24280698, 20970954, 20979106, 21947091
- CDK6 (cyclin dependent kinase 6): PMID 22623979, 24280698, 20970954, 20979106, 21947091
- CDKN2A (cyclin dependent kinase inhibitor 2A): PMID 24969881, 24792773, 24280698, 20970954, 21868513, 20977730
- CDT1 (chromatin licensing and DNA replication factor 1): PMID 22457395, 22293191, 22293191, 20037486, 20680659, 20882882
- CEBPZ (CCAAT enhancer binding protein zeta): PMID 20631012, 20411335, 24772975, 20439934, 20439934, 23478138
- CFB (complement factor B): PMID 23996152, 24290969, 25049493, 24152787, 23941982, 23684023
- CMA1 (chymase 1): PMID 20050950, 24119813, 22357741, 19774643, 23344966, 21987487
- CSH1 (chorionic somatomammotropin hormone 1): PMID 21824827, 23861937, 21598691, 22236879, 23577829, 22720068
- CSN2 (casein beta): PMID 22818461, 21554809, 22851247, 21943759, 23748859, 23521162
- CX3CR1 (C-X3-C motif chemokine receptor 1): PMID 22720068, 20010553, 21555914, 24305211, 23341498
- CXXC1 (CXXC finger protein 1): PMID 20587946, 21459756, 22167038, 21281931, 19775746
- DAND5 (DAN domain BMP antagonist family member 5): PMID 23601787, 20383178, 23441133, 22684624, 21170990, 24580717
- DDR2 (discoidin domain receptor tyrosine kinase 2): PMID 24990294, 24451036, 23137698, 21953649, 21812623, 23567105
- DECR1 (2,4-dienoyl-CoA reductase 1): PMID 20633238, 20601218, 23412065, 24480522, 20981419, 24052229
- DHFR (dihydrofolate reductase): PMID 23029553, 21531334, 23559539, 21160278, 24891937, 20072153
- DNMT1 (DNA methyltransferase 1): PMID 21248725, 24969881, 22469747, 23441133, 23441133, 23065456
- EGF (epidermal growth factor): PMID 24451036, 20018871, 22466889, 20299602, 23028941
- EMCN (endomucin): PMID 23996121, 20461009, 20039310, 20039310, 24333461
- EP300 (EP300 lysine acetyltransferase): PMID 23901349, 24563675, 21165656, 23524101, 23971673, 24580717
- EPHB2 (EPH receptor B2): PMID 22848623, 22049973, 21451053, 24623855, 20299602, 22624339
- FFAR2 (free fatty acid receptor 2): PMID 22072352, 24315753, 24836458, 20399779, 23060857, 23978504
- FFAR3 (free fatty acid receptor 3): PMID 22884094, 24836458, 24412651, 23470566, 20399779, 22506074
- GAD2 (glutamate decarboxylase 2): PMID 23240579, 24607929, 24300892, 24300892, 23044470, 22487864
- GCG (glucagon): PMID 23630079, 23630079, 22266322, 23836895, 23512798, 21248198
- GLI2 (GLI family zinc finger 2): PMID 22466881, 21765633, 23326523, 22550476, 22247602
- GPX1 (glutathione peroxidase 1): PMID 25049853, 23365351, 21611853, 23726276, 20383543, 21800874
- H2AX (H2A.X variant histone): PMID 22236879, 20935470, 20869957, 21584806, 21632462, 19699029
- HBB (hemoglobin subunit beta): PMID 20712788, 23288413, 22923740, 22705251, 23697717
- HCAR3 (hydroxycarboxylic acid receptor 3): PMID 24439263, 20033346, 20601425, 24412617, 23978504, 22517765
- HDAC2 (histone deacetylase 2): PMID 22338096, 24969881, 24130924, 22544719, 22871220, 22871220
- HDAC4 (histone deacetylase 4): PMID 23236169, 24023888, 24023888, 20383178, 24663010, 23488934
- HLA-DMA (major histocompatibility complex, class II, DM alpha): PMID 24282142, 23024142, 25063360, 23811141, 22843721, 23337575
- HSD17B1 (hydroxysteroid 17-beta dehydrogenase 1): PMID 21563966, 24505546, 20333645, 20333645, 22253909, 23610971
- HSPA4 (heat shock protein family A (Hsp70) member 4): PMID 24774835, 21429295, 20888352, 22184139, 24324328
- HSPA5 (heat shock protein family A (Hsp70) member 5): PMID 23841795, 21208524, 21360721, 24772975, 20423458, 20423458
- IFNG (interferon gamma): PMID 20138213, 20963786, 23942267, 22517765, 23057161, 24919615
- IGFBP1 (insulin like growth factor binding protein 1): PMID 22227200, 24767884, 23173578, 20432166, 22537996
- IL10 (interleukin 10): PMID 21658926, 23977723, 22698927, 20471725, 20138213, 21070220
- IL1B (interleukin 1 beta): PMID 20593542, 20138213, 20411335, 20432166, 20302656
- IL6 (interleukin 6): PMID 20593542, 24202617, 22357741, 23577829, 22717635, 24836458
- INS (insulin): PMID 19911386, 20923581, 24342688, 23483881, 21129245, 19889821
- IRF6 (interferon regulatory factor 6): PMID 20593542, 22717635, 24774964, 21051124, 20509295, 20149623
- JUP (junction plakoglobin): PMID 24321181, 25036629, 23307803, 23901349, 22189426, 21564543
- KLF4 (KLF transcription factor 4): PMID 20554530, 20201064, 23692866, 22370855, 21814594, 24710923
- LDHA (lactate dehydrogenase A): PMID 21490247, 19930426, 20497425, 22020364, 22708362, 22513126
- LEP (leptin): PMID 20095004, 23724493, 22122897, 20399779, 20432166, 21831781
- LNPEP (leucyl and cystinyl aminopeptidase): PMID 20132812, 23764852, 24522270, 20609596, 21148296, 19904524
- MAPK3 (mitogen-activated protein kinase 3): PMID 22833396, 20599756, 24416777, 22006246, 23300800, 24480366
- MMP2 (matrix metallopeptidase 2): PMID 20926374, 20432166, 20432166, 24602606, 22886392
- MMP9 (matrix metallopeptidase 9): PMID 20978517, 20978517, 20926374, 24923386, 24923386
- MPO (myeloperoxidase): PMID 24476851, 23209802, 22954297, 22717635, 21129245, 22007198
- MYC (MYC proto-oncogene, bHLH transcription factor): PMID 20554530, 20201064, 22370855, 21723342, 23057685, 24710923
- NDUFA5 (NADH:ubiquinone oxidoreductase subunit A5): PMID 23127832, 22511218, 22607129, 21766870, 21787814, 22634156
- NFKB2 (nuclear factor kappa B subunit 2): PMID 20132812, 22273669, 23470566, 24445056, 22613032, 24518414
- NRG1 (neuregulin 1): PMID 21328366, 23572264, 20935139, 21216979, 21779725, 21512123
- NSG1 (neuronal vesicle trafficking associated 1): PMID 24459703, 21615950, 22228088, 21283757, 21940155, 23463962
- OCLN (occludin): PMID 23365351, 22684624, 22731715, 23696823, 24132573
- OPTN (optineurin): PMID 20593542, 20824675, 24836458, 19889776, 22574737, 22574737
- PAK3 (p21 (RAC1) activated kinase 3): PMID 25092886, 21555914, 22228088, 19739093, 20935470, 22308110
- PALS2 (protein associated with LIN7 2, MAGUK p55 family member): PMID 21658926, 22007198, 24096835, 20943955, 22236013
- PCNA (proliferating cell nuclear antigen): PMID 23923076, 20102411, 23463962, 23307400, 23307400, 20970954
- PGP (phosphoglycolate phosphatase): PMID 22492702, 20546110, 23403953, 24086397, 20004081
- PHETA1 (PH domain containing endocytic trafficking adaptor 1): PMID 21934003, 21094757, 21336640, 21726061, 23560782, 20424890
- PLAT (plasminogen activator, tissue type): PMID 21376359, 22976819, 21419799, 21282301, 21282301
- PLAU (plasminogen activator, urokinase): PMID 21912547, 20547205, 23861937, 20411335, 23478138
- PLXNA3 (plexin A3): PMID 19602180, 22983619, 23812516, 22558959, 20935370, 22648752
- POLD4 (DNA polymerase delta 4, accessory subunit): PMID 24625969, 21094617, 23461035, 22049973, 20346929, 23326523
- PPARG (peroxisome proliferator activated receptor gamma): PMID 23365400, 20926374, 24099273, 21401950, 19699029
- PRDX2 (peroxiredoxin 2): PMID 23195070, 20580868, 24646280, 21371578, 20679207, 21751234
- RHO (rhodopsin): PMID 21311741, 22915469, 21208524, 24079818, 22867974, 21697998
- RNASEH2A (ribonuclease H2 subunit A): PMID 23386908, 20943955, 20102411, 20102411, 20669087, 21134353
- ROS1 (ROS proto-oncogene 1, receptor tyrosine kinase): PMID 23267072, 22917577, 24459703, 22550476, 21160278, 20869957
- RUNX2 (RUNX family transcription factor 2): PMID 24494796, 24494796, 22167038, 23928865, 19775746, 22457755
- SLC22A3 (solute carrier family 22 member 3): PMID 24568633, 20554530, 22370855, 23337102, 22544719, 24710923
- SLC25A20 (solute carrier family 25 member 20): PMID 21699495, 21056634, 22591370, 22245681, 23896153, 23448463
- SLC5A5 (solute carrier family 5 member 5): PMID 20683361, 20683361, 21072902, 21072902, 20346869, 20346869
- SLC5A8 (solute carrier family 5 member 8): PMID 22933452, 23471912, 21687703, 20033346, 20601425, 20671196
- SLC6A3 (solute carrier family 6 member 3): PMID 21119092, 22585828, 20655491, 22805876, 22805876, 20883478
- SLC7A1 (solute carrier family 7 member 1): PMID 21057105, 23397230, 22010246, 21732874, 23090064, 20579402
- SNRPB (small nuclear ribonucleoprotein polypeptides B and B1): PMID 22894772, 24632626, 23567716, 23999740, 21256737, 22293676
- SOX2 (SRY-box transcription factor 2): PMID 20554530, 22370855, 24710923, 22927334, 24305370
- STAT3 (signal transducer and activator of transcription 3): PMID 19889776, 19889776, 23167260, 23086919, 21411522, 20924967
- TAOK1 (TAO kinase 1): PMID 22932941, 23971673, 24445056, 24919615, 20302656, 24602606
- TCOF1 (treacle ribosome biogenesis factor 1): PMID 23359532, 23359532, 23288413, 23514803, 23203112
- TIMM8A (translocase of inner mitochondrial membrane 8A): PMID 22466881, 24344034, 23395259, 23403953, 23251616
- TLR4 (toll like receptor 4): PMID 21070220, 21051124, 22648862, 21765608, 23398566
- TMPRSS11D (transmembrane serine protease 11D): PMID 22349397, 23363995, 23063526, 21413932, 23203112
- TNF (tumor necrosis factor): PMID 24202617, 23069883, 23977723, 20198303, 24876678, 19889821
- TP53 (tumor protein p53): PMID 21364585, 21259406, 21259406, 22806321, 24934552, 21165656
- TRA (T cell receptor alpha locus): PMID 23524101, 22286811, 22286811, 20568894, 21178266
- TRAPPC9 (trafficking protein particle complex subunit 9): PMID 24557070, 21311741, 21092414, 21563175, 23288413, 22492702
- TSC1 (TSC complex subunit 1): PMID 24934552, 23867991, 21765608, 24792773, 21868513, 20977730
- TXN (thioredoxin): PMID 22021811, 20935139, 21216979, 20654591, 22440170, 23893992
- VEGFA (vascular endothelial growth factor A): PMID 20213511, 21720603, 24936215, 24692699, 21208524, 20950431
